# chondroblast differentiation (GO:0060591)

Organism: Homo sapiens
Source: miEAA, GO Annotations indirect mature

microRNAs (107):
hsa-miR-367-3p, hsa-miR-3122, hsa-miR-562, hsa-miR-5695, hsa-miR-548c-3p, hsa-miR-25-3p, hsa-miR-582-5p, hsa-miR-5697, hsa-miR-6831-5p, hsa-miR-152-3p, hsa-miR-192-5p, hsa-miR-302a-5p, hsa-miR-103a-3p, hsa-miR-101-3p, hsa-miR-132-3p, hsa-miR-21-5p, hsa-miR-15a-5p, hsa-miR-376b-3p, hsa-miR-152-5p, hsa-miR-7-5p, hsa-miR-3129-5p, hsa-miR-4659a-3p, hsa-miR-506-5p, hsa-miR-205-3p, hsa-miR-7-1-3p,
hsa-miR-577, hsa-miR-5589-3p, hsa-miR-195-3p, hsa-miR-497-5p, hsa-miR-1468-3p, hsa-miR-363-3p, hsa-miR-450a-1-3p, hsa-miR-466, hsa-miR-222-5p, hsa-miR-1305, hsa-miR-215-5p, hsa-miR-6838-5p, hsa-miR-196a-3p, hsa-miR-3913-5p, hsa-miR-607, hsa-miR-545-3p, hsa-miR-451b, hsa-miR-495-3p, hsa-miR-3153, hsa-miR-335-5p, hsa-miR-503-5p, hsa-miR-627-3p, hsa-miR-4789-3p, hsa-miR-186-5p, hsa-miR-4668-5p,
hsa-miR-3671, hsa-miR-6853-3p, hsa-miR-195-5p, hsa-miR-376a-3p, hsa-miR-4659b-3p, hsa-miR-548p, hsa-miR-1206, hsa-miR-892c-5p, hsa-miR-6513-5p, hsa-miR-7109-3p, hsa-miR-155-5p, hsa-miR-26b-3p, hsa-miR-6504-3p, hsa-miR-3529-3p, hsa-miR-4643, hsa-miR-3691-3p, hsa-miR-1276, hsa-miR-7-2-3p, hsa-miR-15b-5p, hsa-miR-16-5p, hsa-miR-92b-3p, hsa-miR-34a-5p, hsa-miR-6739-5p, hsa-miR-3927-3p, hsa-miR-1976,
hsa-miR-199b-3p, hsa-miR-936, hsa-miR-4729, hsa-miR-759, hsa-miR-424-5p, hsa-miR-4524b-5p, hsa-miR-203a-3p, hsa-miR-600, hsa-miR-199a-3p, hsa-miR-92a-3p, hsa-miR-3148, hsa-miR-107, hsa-miR-3686, hsa-miR-4291, hsa-miR-4670-3p, hsa-miR-4310, hsa-miR-3935, hsa-miR-646, hsa-miR-6074, hsa-miR-2278, hsa-miR-5003-3p, hsa-miR-181c-3p, hsa-miR-144-3p, hsa-miR-708-3p, hsa-miR-32-5p,
hsa-miR-887-5p, hsa-miR-5688, hsa-miR-6733-5p, hsa-miR-140-5p, hsa-miR-4524a-5p, hsa-miR-1284, hsa-miR-7157-5p
